# Zc3h11a (zinc finger CCCH type containing 11A)

Organism: Mus musculus
Source: ChIP-Atlas target genes
Method: ChIP-seq peaks within 1 kb of the transcription start site, averaged over public experiments; at most 1,000 genes are listed

Genes ranked by mean peak score (1000):
Timm22, Sfswap, Rad51ap1, Ferry3, Harbi1, Atg13, Cmss1, Fbxo8, Cep44, Gm4925, Arl1, Snrnp35, Zfat, Faap20, Ppp1r37, Vav2, Sp2, Brpf1, Ccdc110, Timm9, 2700049A03Rik, Smarce1, Armc8, Nucks1, Ccin,
Pde12, Ggnbp2, Scgb1c1, A630001G21Rik, Tmem270, Setd1a, Ankrd39, Gm5544, Prkcsh, Odad3, Nhlrc2, Dclre1a, Ccdc83, Bcl2l1, Ninj2, Spata20, Hoxc5, Slc36a1, Ap1m2, Ahcyl1, Rnf43, Apmap, Dpep2, Cdc20b, Pdgfra,
Bdh2, Mterf1b, Telo2, Lrrc3c, Catip, Suds3, Astl, Mterf1a, Chd9, Psmc3, Chtop, Trappc3, Spns1, Tsc22d1, Traf5, Tsen54, Dhx8, Caskin2, Slc2a4, Pcdhgb8, Gh, Rbm4b, Pdzd9, Mc5r, Cnnm2,
Prorp, Hook2, Top1mt, Dusp13, Tra2b, Syt8, Commd7, Gse1, Pex10, Mro, B9d1, Tmem95, Gars1, Pxn, Gm11100, Ago2, Inafm2, Pou2f2, Cyp11a1, Upk2, Lyzl6, Elob, Tmem191, Cirbp, Tpm1,
Elf3, Mat2b, Rae1, Tgfb3, Prnd, 2010003K11Rik, Ttll1, Rab37, Sh3kbp1, Erap1, Bscl2, Rbm17, Irak2, Egr2, Smim11, Mcm5, Rad51d, Csrp1, Ephb3, Glt6d2, Zpbp, Scara5, Parm1, Pde2a, Slc25a45,
Plekho2, Rpp30, Gins4, Tinf2, Tmcc2, Ccdc88c, Cd276, Plekhg2, Adprhl1, Npff, Snx18, Rab27a, Trim69, Rxfp3, Oasl1, Msantd1, Ddx24, Fimp1, Hsd17b14, Hsd17b6, Cdk5rap3, Zfp54, Gypa, Tesk1, Stat6,
Klhdc9, Chct1, Tedc1, Tafa2, Samd9l, Rhof, Lyrm7, Phf8, Iscu, Fam161a, Ptpre, Mc3r, Tshr, Asb4, Tbc1d9b, Dynlt5, Islr2, Ddx20, Ppfia4, Ltbp1, Gdf5, Tsc22d3, Coq2, Cfap97d1, Cep135,
Parl, Ppdpf, Megf8, Pafah2, Ramp1, Eif4g2, Als2, Efnb1, Plekhb1, C1rb, Timcc, Selenom, Arrb2, Ndufaf4, Mroh3, Scnn1g, Fbxo43, Nme1, Cep164, Ccr1l1, Zswim7, Ttc19, Slc35b1, Slc16a11, Sspn,
Xtbd1, Tgfb1i1, Gnpda1, Tmem220, Sh3glb1, Chrm5, Thbs3, Parp11, Alkbh7, Cstdc2, Senp3, Rtca, Snrpe, Ciao3, Mlf2, Irag1, Kifc2, Tmem242, Atp5mc2, Grik4, Katnbl1, Med23, Nsg2, M6pr, Etv4,
Tmem42, Mical3, Grcc10, Bcl6b, Eif3f, Hoxc10, Cebpd, Dip2b, Nfkbil1, Atp6v1g2, Atg101, Cd164, Ube2q1, Trpm5, Wrap53, Trp53, Rnf150, Abr, Lgi4, Dtx4, Tmem158, Dusp23, Clu, Sik2, Zcwpw2,
Azi2, Saa3, Ess2, Dact3, Brf1, Apob, Gbp3, Haspin, Gm10634, N4bp2l2, Gadd45b, Zfp251, Socs1, Kctd16, Suox, Slc39a13, Lpin3, Stag1, Rrp1, Son, Gart, Amigo3, Otos, Vps18, Adra2b,
Aadat, Gbp2, Tnfaip8l2, Glipr1l3, Erlin2, Mical2, Myo7a, Rrp9, Parp3, Fntb, Sirt7, Trpm3, Ankrd2, Sgk1, Nsfl1c, Dnmt3b, Ndufaf6, Fcor, Ephb1, Vta1, Ptpru, Rpl7l1, Socs3, Adam19, Aipl1,
Gjc2, Nufip2, Fh1, Gcc1, Cdk9, Hic1, C1ra, Asnsd1, Asdurf, Pepf, Nudt15, Slc7a7, Gask1b, Gtf2h2, Ccdc142, Tlcd1, Rpl37rt, Cabyr, Lrrc24, C030006K11Rik, Aanat, Apoa2, Ndufa6, Trip10, Gpr108,
Grm8, Pink1, Tmem14a, Rdm1, Tph2, Nceh1, Gna14, Ccdc124, Atp8b5, Nyx, Mettl2, Slc33a2, Ntrk1, Zfp638, Smc3, Plxna1, Esr2, Tmprss9, Endov, Nes, Ahcyl2, Reep4, Pim1, Cnmd, Npdc1,
Rab13, Dctpp1, Pmm1, Lgr6, Cilk1, Cep70, Zfp345, Galt, Tctn3, Entpd1, Col23a1, Scn3a, Amz2, Polr3e, Rtn4rl1, Mafb, Enho, Wdr18, Rapgef1, Atp2c1, Dhx57, Rgs9, Acaa1b, Snai1, Vegfa,
Adprs, Rtl9, Bambi, Nup133, Psg16, Gfi1b, Rac3, Cblc, Nudt17, Ehd2, Pold1, Hnrnpd, Megf10, Mrpl39, Nup153, Comtd1, Trappc3l, Pts, Ablim3, Ppm1j, Kif26a, Slfn3, Prss57, Pfkfb3, Smim44,
Slco2b1, Ush1g, Otop2, Kcnk13, Crbn, Rpp14, Htd2, Meak7, Lsm11, Scai, Plec, Rapgef3, Cxcl3, Alox12e, S100a3, Csmd3, Gtf3c6, Atp5f1d, Piezo1, Mrpl52, Hjurp, A730008H23Rik, Poc1a, Grk5, Stum,
Pop5, C1rl, Oma1, Brd10, Tcp11, Pds5b, Kifc3, Cdh23, Zfp52, T2, Srsf3, Nuf2, Plp1, Ints14, Zfp868, Taf1c, BC003965, Nedd4l, Zc3h6, Trex1, Cwc25, Olfml3, Ndufv1, Hspb9, Golgb1,
Mob3b, Lsr, Fam187b, Med27, Tnni2, C1qtnf1, Diaph1, Epc1, Meltf, Cgnl1, Mtnr1a, Hbq1b, Gng8, Nelfa, Denr, Fut7, Tsfm, Mcmbp, Npc1, Inka1, Spry4, Rlf, Rcc1, Prodh2, Hsd3b7,
Nifk, Map4k5, Atl1, Srcin1, Rpl9, Lias, Snx15, Zfp51, Myof, Tnfaip3, Rasd1, Lix1, Pcdhga12, Foxs1, Nr6a1, Lig4, Vezt, Fgd6, Kmt2b, Htr1a, B4galnt1, Nr1h3, Itga4, L3mbtl3, Lsmem1,
Phb2, Emg1, Ctnnb1, Irak3, Tex14, Nxn, Gtf2h3, Fmnl3, Eif2b1, Cxcr4, Trappc5, Etv5, Spef2, Abt1, Spag1, Med13, Abca14, Man2c1, Zfp692, Mrpl38, Fgf7, Noc4l, Ddx51, Slc48a1, Raf1,
Etnk1, Copg1, Psmb2, Man2b2, Wdr38, Nob1, Hapln2, Inpp4b, Dhx16, Zfp97, Rnd2, Garem1, Mafa, Dmtn, Lingo1, Limk2, Psmc4, Csnk1a1, Med11, Dnajc22, Lrig2, Plekhg5, Wdr74, Clec2d, Tysnd1,
Nlrx1, Yipf2, Timm29, Tns1, Rufy4, Mapk14, Mllt10, Lrrk1, Zfp949, Ovca2, Sphk2, Rpl18, Arl8b, Nectin2, Polr1f, Ankrd6, D930020B18Rik, Hbq1a, Ephb6, Tex22, H4c11, Atad5, Ywhae, Napa, Sec31b,
Rtn2, Nit2, Entpd6, Setmar, Gnptab, Drc12, Tmem33, Slc25a38, Gstm1, Atg16l1, Cacnb3, Sys1, Dnajc12, Elof1, Nog, Tex48, Lsm4, Dop1b, Ube4a, Ccdc42, Best1, Gucy2g, Frg1, Atp2c2, Gpx8,
Atf6, Slc6a19, Slc6a8, Ddx41, Pdrg1, Cnot1, Rai1, Slc35e4, Dipk1a, Col1a1, Tlr1, Steap1, Phlpp1, Ect2l, Bdnf, Afmid, Ppard, Eid2b, Clcn4, Tcte3, Dynlt2a2, Dynlt2a3, Edrf1, Spc24, Coasy,
Mtrnr2l7, Knl1, Vgll4, Upk1a, Tomm5, Ermard, Wnk1, Kdelr1, Uqcc2, Dhcr7, Syn3, Hoga1, Pth2r, Mrpl17, Glipr1l1, Sorcs2, Lrrc66, Vcf2, Rpl18a, Tent5b, Mnd1, Atp6v0d1, Ctdsp1, Adar, Fitm2,
Mycl, H4c14, Btbd16, Becn1, Ccny, Dhx30, Gimap8, Decr2, Tyk2, Rnf166, Cwf19l1, Ctu2, Sack1d, Ppil4, Ube2l6, Psmd11, Itih1, Pcp4, Fbl, Fam151b, Bmal1, Tmem106c, Sh3bp5, Eapp, Ccdc126,
Alyref2, Gm38396, Vmn1r20, Gm7932, Tlr6, Drg2, Scn2a, Gcnt1, Sufu, Actr1a, Mien1, Znrf1, Tomm40l, Esyt2, Ankle1, Tubgcp6, Abcb8, Uba1, Elapor1, Cfap276, Ap4e1, Dgcr6, Irf9, Ap1g1, Sfi1,
Ap2b1, Yy1, Relt, Vps36, Gnl3l, Gas2l1, Igfbp3, Cdh24, Rbm3, Nemp1, Cutc, Cox15, 1600014C10Rik, Fhod3, Rnf139, 2200002D01Rik, Crem, Cntrl, Cars2, Zbtb45, Ermardl1, Wbp2, Hcrtr1, Ddx47, Tyw3,
Rwdd3, Dnlz, Cryz, Pdxdc1, Mpv17l, Chadl, Ngdn, Med6, Haus5, Npr1, Pdk2, Olfm1, Gm3336, Bhlhe40, Asmt, Ubr4, Or2c1, Carmil2, Kifc5b, Agbl5, Cst6, Usp50, Plk2, Cfap46, Pop4,
Morn3, Adra2a, Cemip, Unc45a, Ccdc38, Ap2m1, Amdhd1, Ermardl2, Atp7a, Sell, Whr1, Gatad1, Dxo, Tmem11, Nfx1, Nat8f4, Eif3g, Trmu, Prickle4, Phf5a, Frs3, Aco2, Pcbd2, Nle1, Tyro3,
Fem1a, Tmem101, Uckl1, Nfkb2, Elf5, Nat10, Cryzl2, Cdc42ep4, Med4, Trpv2, Lrrc45, Fuca1, Cenpx, Edn1, Dhx32, Cfap77, Cdadc1, Lrrc71, Lrp1, Snrpc, Rbm15b, Poldip3, Fam47e, H4c18, Ssna1,
Pfn4, Anapc2, Tti2, Rpl11, Ndufa10, Slc12a9, Samd4b, Pear1, Gmfg, AI413582, Oxt, Rpl27, Bms1, Tgif1, Exd1, Chp1, Bloc1s4, Ube2j2, Ddah2, Mertk, Dand5, Bltp2, Grn, Flnb, Cimip5,
Capn8, Trim30a, Pax2, Fbxl22, Zfpl1, Hnrnpm, Cdca5, Zmynd8, Rrm1, Rps29, Ncbp2, Ncbp2as2, Usp30, Sde2, Bmp1, Gorasp2, Ube2g2, Zfp207, Adrm1, Tent5d, Cbr4, Chmp1b2, Ttll6, Tctn1, Zfta,
Sema6b, Fancd2, Sack1h, Emc3, Zc3h14, Tmtc2, Flt3l, Deptor, Caap1, Coro2a, Gm13290, Gm13289, Gm13285, Mrps14, Gadd45g, Cwf19l2, Cpsf1, Mrpl1, Chrdl2, Gm10406, Uqcrc1, Cfap299, Plin3, Mettl27, Tonsl,
Or2ad1, Tmem87b, Trap1, Ifng, Necap1, Gad1, Angel2, Mrm3, Glod4, Arl4a, Slc2a1, Erdr1x, Dhx33, Dapk2, Trim65, Ciart, Mrpl34, Cdc42ep2, Abhd8, Polg, Ddx5, Tap2, Mei1, Ppp2cb, C1s1,
Rubcnl, Mrpl4, Ranbp6, Mars1, Gtsf1l, Gpr160, Zzz3, Scrn2, Epb41l4b, Ark2n, Nat8, Eva1c, Arpc3, Mtfp1, Hmgcs2, Cuedc2, Ric8b, Phospho2, Pcdhb16, Cfap210, Bcl2l11, Muc1, Clec4d, Adamts17, Adam5,
Trib2, Nup54, Kdm3a, Gstm6, Cds2, Nme6, Mrpl2, Klc4, Bcl11a, Arhgef1, Pinx1, Ermp1, Epha1, Aasdh, AW549877, Setd5, Kif2c, Zfp1004, Fdxacb1, Cfap68, Fam149b, Ecd, Zbtb40, Mettl21a, Tmem176a,
Zfp74, Pigw, Myo19, Ap1m1, Abcf2, Dsel, Apol8, Tpd52l2, Tbc1d7, Col1a2, Ttpal, Dennd10, Nmur1, Sfpq, Mrpl12, Tmed4, Pcdhb21, Mcrs1, Ltb4r2, Lrrc59, Eef2k, Ndufc1, Tchp, Tbl3, Chlsn,
Nipsnap2, Ndufs7, Nbn, Setbp1, Prcp, Ddias, Pcid2, Inhba, Cul4a, Yju2b, Rnd3, Prdm1, Bdp1, Alpl, Fbxo7, Zfp113, Wnt11, Cideb, Plxna2, Idh1, Rusc1, Crybg1, Chd1l, Pcdhgb7, Ocm
